ZNF586 (zinc finger protein 586)
Homo sapiens, ChEA3 tissue library, skin

Content: genes co-expressed with the factor in samples of this tissue

Co-expressed genes (300):
RPL23AP50, AC074121.4, RP11-132J14.3, AP000857.2, RPL26P9, AC009474.1, RP1-59B16.1, RP11-521C20.1, SPATA46, PTGES3P4, CASP5, PRDX2P3, ZNF859P, FAM8A6P, RP11-27I1.6, WHAMMP3, RP11-344N17.9, ALG1L8P, RP11-744H18.1, TAS2R39, RP11-38O23.3, RP5-1053E7.3, AC004987.9, RP11-374M1.7, BMS1P13,
RP11-365D23.2, CLK2P1, RP11-58C22.1, RP11-576N17.4, FAHD2P1, RP3-418A9.3, RP11-584P21.4, RPL34P21, USP9YP28, HMGB3P9, PFN1P11, RIN2, CTD-3105H18.4, TRAPPC2P2, AC004980.7, RP11-753B7.2, ZMYM5, EEF1B2P1, RP11-555K2.2, OR2T3, MTND5P21, MTRF1LP1, RP11-350E12.5, HSFX2, PA2G4P4,
RAB9BP1, HIGD1AP10, TIMM9P1, PATE1, ZNF529, ZNF132, DCHS2, RPL21P1, RFESDP1, RP11-205A8.3, RP11-93L14.1, HMGN2P38, MORN1, POLR2B, RPS10P28, POLR2J2, CEP85L, SPACA3, RBM5, ZNF608, PSG7, AC007064.22, ATOSA, RP11-211G3.2, AC010240.2,
CYP24A1, RP11-169K17.2, RPL31P13, PGGT1BP1, RP11-122L4.2, ZNF879, GOLGA6L16P, HSFY2, PDXDC2P, FTLP1, IFNWP2, DET1, MRPS21P9, RP11-498D10.8, RP11-646I6.3, ZNF207, LINC02572, ZNF763, RP4-718P11.1, PTRH2, CTB-47B8.5, RAB5CP1, AKR7L, RP11-96J15.2, CTD-3105H18.14,
RP11-178C3.1, GCSHP1, TAS2R20, TIMM9P2, RP11-2H8.4, RP11-252A24.2, FNIP1, RP5-874C20.8, RP11-216N14.7, TAS2R19, SNCAIP, RP3-449O17.1, LRRC25, ZNF557, NBPF12, SETD4, ARL17B, ERMAP, CCT6B, SETP4, TBC1D3JP, ZNF250, RPL31P3, HARS2, SCAND2P,
ZNF852, RP11-69M1.3, PTCHD3P3, RP5-1065J22.2, TRMT44, MSANTD2, CCT6A2P, RGPD5, HCST, RP11-573G6.2, LIG4, PARP4P1, RP11-269G24.7, CTD-2554C21.2, METTL24, ANAPC4, ZNF788P, VMP1, FECH, ANKRD36B, DIP2C-AS1, ATP4A, AC008072.1, AP000705.8, ZBED6,
RGPD6, INPP5B, SDHDP1, APOOP1, RP11-85D18.1, ZNF26, TRAF6P1, CCDC90B, PIK3C3, ZNF780B, SEC13P1, HNRNPA1P20, KMT2C, SNX5, RP11-382M14.1, RPL9P32, PDK1, PFN1P2, DYNC2H1, AHSP, SUCLG2P4, ATP5MGP4, RP11-420K10.1, TCIM, BIRC6,
SLC4A4, CTD-2006C1.13, SNX13, RP4-654H19.2, SMIM10, U91328.2, TGM6, NRBF2P1, NSFP1, MGA, GADL1, RP11-109L13.5, AP000349.1, AP000349.2, SMAD2, POU6F2, GUCY1B1, RP11-25J3.2, RBM15, LRRC37A3, ACP6, HLA-DRB2, RP11-124L9.2, RP11-18B3.2, RP11-326C3.16,
ATP5MGP7, SLC5A12, NBEA, ZNF266, ERVW-1, ABCC6P1, AC133141.1, RBM39, RP11-345K9.3, RAB28P1, PWWP3B, DCAF16, SPDYE16, RP11-15H20.2, HACD4, CHRM2, DUX4L47, RP11-501C14.9, DUSP8P5, ZNF160, AC017080.1, GSTA7P, FTLP4, FBXL20, RAPGEF6,
H2BP2, GSDMB, TOGARAM1, CCT6A3P, RP11-177B4.1, H2BC15, CEP192, AC108868.3, CTD-3222D19.2, HSPE1P27, RP11-1018J11.1, OR1H1P, NPM1P14, COG3, ZPBP2, SERPINA10, RP11-72B4.2, AC006461.2, C2CD4B, RPL7P36, ANKRD20A19P, RP11-295P9.13, CYP4V2, HOXD11, RPL3P6,
PATE4, RP11-435F17.3, RP11-192C21.3, ABCA1, C22orf15, AC000077.2, RP11-87C12.2, TIGD1, FAM47E, OGT, DCDC2B, SYNJ2BP, RABL3, AHCYP3, ZNF417, MTPAP, SCAF11, ZNF638, BOD1L1, RALGAPA1P1, IFNW1, ZNF814, STXBP5, ZNF275, POLR2J4,
RPL10P3, ING1, NCR3LG1, KRTAP20-2, MTCO3P13, AP000347.2, RP3-391O22.3, SMG1P3, H4C15, ZNF594, SMG1P5, TMPRSS5, MDM4, RPL5P13, MTND6P32, PCDHA10, SLC24A2, MMP23B, PLCL1, S100G, RP4-631H13.6, RP11-708H21.1, ZNF875, REV3L, RP11-291L22.9
